# bisphosphoglycerate mutase activity

Organism: Sus scrofa
Source: Gene Ontology annotations
Aspect: molecular function
Evidence codes: IBA biological aspect of ancestor; IEA electronic annotation

Catalysis of the reaction: 3-phospho-D-glyceroyl phosphate = 2,3-bisphospho-D-glycerate.

Genes annotated directly (3):
- BPGM (bisphosphoglycerate mutase): enables, IEA; IBA
- PGAM1 (phosphoglycerate mutase 1): enables, IEA
- PGAM2 (phosphoglycerate mutase 2): enables, IEA

Identifier: GO:0004082
Parent terms: is a intramolecular phosphotransferase activity
